Beta-catenin Independent WNT Signaling R-HSA-3858494
Homo sapiens, Enrichr library Reactome 2022

Set type: genes taking part in a curated pathway
Resource: https://reactome.org/download-data

Genes (142):
- RYK (receptor like tyrosine kinase)
- PSMD12 (proteasome 26S subunit, non-ATPase 12)
- PRKCG (protein kinase C gamma)
- NCOA3 (nuclear receptor coactivator 3)
- AP2B1 (adaptor related protein complex 2 subunit beta 1)
- PSMD13 (proteasome 26S subunit, non-ATPase 13)
- TNRC6A (trinucleotide repeat containing adaptor 6A)
- GNB5 (G protein subunit beta 5)
- PSMB4 (proteasome 20S subunit beta 4)
- GNB1 (G protein subunit beta 1)
- PLCB1 (phospholipase C beta 1)
- RORA (RAR related orphan receptor A)
- WNT5A (Wnt family member 5A)
- ARRB2 (arrestin beta 2)
- VANGL2 (VANGL planar cell polarity protein 2)
- RNASE1 (ribonuclease A family member 1, pancreatic)
- PSMC5 (proteasome 26S subunit, ATPase 5)
- PRICKLE1 (prickle planar cell polarity protein 1)
- GNGT2 (G protein subunit gamma transducin 2)
- AGO3 (argonaute RISC catalytic component 3)
- MYC (MYC proto-oncogene, bHLH transcription factor)
- GNG11 (G protein subunit gamma 11)
- GNAT2 (G protein subunit alpha transducin 2)
- GNB4 (G protein subunit beta 4)
- FZD2 (frizzled class receptor 2)
- PSMD11 (proteasome 26S subunit, non-ATPase 11)
- FZD7 (frizzled class receptor 7)
- PSMB11 (proteasome subunit beta 11)
- CLTA (clathrin light chain A)
- WNT5B (Wnt family member 5B)
- PSMA7 (proteasome 20S subunit alpha 7)
- GNG3 (G protein subunit gamma 3)
- GNB2 (G protein subunit beta 2)
- UBA52 (ubiquitin A-52 residue ribosomal protein fusion product 1)
- LEF1 (lymphoid enhancer binding factor 1)
- PPP3CA (protein phosphatase 3 catalytic subunit alpha)
- GNG5 (G protein subunit gamma 5)
- UBC (ubiquitin C)
- MAP3K7 (mitogen-activated protein kinase kinase kinase 7)
- SEM1 (SEM1 26S proteasome subunit)
- PSMB10 (proteasome 20S subunit beta 10)
- AGO2 (argonaute RISC catalytic component 2)
- PSMB8 (proteasome 20S subunit beta 8)
- AP2A2 (adaptor related protein complex 2 subunit alpha 2)
- GNG10 (G protein subunit gamma 10)
- PDE6A (phosphodiesterase 6A)
- PSMC6 (proteasome 26S subunit, ATPase 6)
- UBB (ubiquitin B)
- DAAM1 (dishevelled associated activator of morphogenesis 1)
- PSMA2 (proteasome 20S subunit alpha 2)
- RPS27A (ribosomal protein S27a)
- PSMB1 (proteasome 20S subunit beta 1)
- CLTC (clathrin heavy chain)
- AP2A1 (adaptor related protein complex 2 subunit alpha 1)
- PSMD7 (proteasome 26S subunit, non-ATPase 7)
- CAMK2A (calcium/calmodulin dependent protein kinase II alpha)
- AGO4 (argonaute RISC component 4)
- PSMB2 (proteasome 20S subunit beta 2)
- PSMB7 (proteasome 20S subunit beta 7)
- FZD1 (frizzled class receptor 1)
- ITPR3 (inositol 1,4,5-trisphosphate receptor type 3)
- PRKCB (protein kinase C beta)
- TNRC6B (trinucleotide repeat containing adaptor 6B)
- PSMB6 (proteasome 20S subunit beta 6)
- GNG2 (G protein subunit gamma 2)
- PSMC4 (proteasome 26S subunit, ATPase 4)
- PARD6A (par-6 family cell polarity regulator alpha)
- AP2S1 (adaptor related protein complex 2 subunit sigma 1)
- PSMC3 (proteasome 26S subunit, ATPase 3)
- CTNNB1 (catenin beta 1)
- PSMC1 (proteasome 26S subunit, ATPase 1)
- ITPR2 (inositol 1,4,5-trisphosphate receptor type 2)
- PSMA1 (proteasome 20S subunit alpha 1)
- AP2M1 (adaptor related protein complex 2 subunit mu 1)
- PFN1 (profilin 1)
- SCRIB (scribble planar cell polarity protein)
- PSMA5 (proteasome 20S subunit alpha 5)
- PRKG2 (protein kinase cGMP-dependent 2)
- TCF7L1 (transcription factor 7 like 1)
- PSMA3 (proteasome 20S subunit alpha 3)
- CLTB (clathrin light chain B)
- CALM1 (calmodulin 1)
- GNB3 (G protein subunit beta 3)
- WNT4 (Wnt family member 4)
- TNRC6C (trinucleotide repeat containing adaptor 6C)
- PSMD3 (proteasome 26S subunit, non-ATPase 3)
- PSMD5 (proteasome 26S subunit, non-ATPase 5)
- ITPR1 (inositol 1,4,5-trisphosphate receptor type 1)
- PLCB2 (phospholipase C beta 2)
- PDE6B (phosphodiesterase 6B)
- PPP3CB (protein phosphatase 3 catalytic subunit beta)
- PSMD9 (proteasome 26S subunit, non-ATPase 9)
- DVL2 (dishevelled segment polarity protein 2)
- MOV10 (Mov10 RNA helicase)
- TCF7 (transcription factor 7)
- PSMD8 (proteasome 26S subunit, non-ATPase 8)
- PSMB9 (proteasome 20S subunit beta 9)
- GNGT1 (G protein subunit gamma transducin 1)
- GNG12 (G protein subunit gamma 12)
- PSMD10 (proteasome 26S subunit, non-ATPase 10)
- PSMD14 (proteasome 26S subunit, non-ATPase 14)
- AXIN2 (axin 2)
- PSME3 (proteasome activator subunit 3)
- SMURF2 (SMAD specific E3 ubiquitin protein ligase 2)
- FZD9 (frizzled class receptor 9)
- RAC2 (Rac family small GTPase 2)
- FZD8 (frizzled class receptor 8)
- PRKG1 (protein kinase cGMP-dependent 1)
- FZD4 (frizzled class receptor 4)
- GNG7 (G protein subunit gamma 7)
- RHOA (ras homolog family member A)
- GNG4 (G protein subunit gamma 4)
- NLK (nemo like kinase)
- PSMD4 (proteasome 26S subunit ubiquitin receptor, non-ATPase 4)
- PSMA4 (proteasome 20S subunit alpha 4)
- PSME1 (proteasome activator subunit 1)
- PSMD6 (proteasome 26S subunit, non-ATPase 6)
- PSMA8 (proteasome 20S subunit alpha 8)
- NRAS (NRAS proto-oncogene, GTPase)
- AGO1 (argonaute RISC component 1)
- PSMB5 (proteasome 20S subunit beta 5)
- WNT1 (Wnt family member 1)
- SMURF1 (SMAD specific E3 ubiquitin protein ligase 1)
- PLCB3 (phospholipase C beta 3)
- PSME2 (proteasome activator subunit 2)
- NFATC1 (nuclear factor of activated T cells 1)
- PDE6G (phosphodiesterase 6G)
- PSMD2 (proteasome 26S subunit ubiquitin receptor, non-ATPase 2)
- GNG13 (G protein subunit gamma 13)
- TCF7L2 (transcription factor 7 like 2)
- PSMA6 (proteasome 20S subunit alpha 6)
- DVL3 (dishevelled segment polarity protein 3)
- WNT11 (Wnt family member 11)
- PSMF1 (proteasome inhibitor subunit 1)
- GNG8 (G protein subunit gamma 8)
- PSME4 (proteasome activator subunit 4)
- FZD6 (frizzled class receptor 6)
- GNAO1 (G protein subunit alpha o1)
- PSMC2 (proteasome 26S subunit, ATPase 2)
- PPP3R1 (protein phosphatase 3 regulatory subunit B, alpha)
- PRKCA (protein kinase C alpha)
- PSMB3 (proteasome 20S subunit beta 3)
